Organism: Mus musculus (genes given as human orthologs)
Source: Harmonizome dataset MPO Gene-Phenotype Associations
Set type: phenotype
Association: gene-phenotype associations from phenotyping studies of knockout mice
Measurement: association by various assays depending on phenotype

Genes (6):
AHSP, TSPAN33, PPP1R15A, FECH, STEAP3, SLC40A1

Gene list: leptocytosis
the presence of unusually thin or flattened red blood cells that when stained show a dark center and a peripheral ring of hemoglobin, separated by a pale unstained ring containing less hemoglobin, resulting in a bull's-eye appearance and resembling a 3D sombrero when viewed under EM; seen in certain anemias, thalassemias, hemoglobinopathies, obstructive jaundice, and the post-splenectomy state (Mammalian Phenotype Ontology, MP_0010175)
Link: http://www.informatics.jax.org/searches/Phat.cgi?id=MP:0010175
